Organism: Homo sapiens
Source: Harmonizome dataset GO Biological Process Annotations 2025
Set type: biological process
Association: gene-biological process associations from curated gene annotations
Measurement: association by literature curation

Genes (54):
ABL1, ACTG1, ACVRL1, APOD, ARHGAP6, CAMSAP3, CLASP1, CLASP2, COL16A1, CORO1C, DAPK3, DLC1, DMTN, DUSP22, DUSP3, EFNA5, EPHA3, FAM107A, FERMT2, GPM6B, ITGB1BP1, KDR, LDB2, LIMCH1, LIMS1,
MACF1, MAP4K4, MYOC, NRP1, PEAK1, PHLDB2, PPM1F, PTEN, PTK2, PTPRA, PTPRJ, RCC2, RHOA, RNASE1, ROCK1, ROCK2, S100A10, SFRP1, SLC48A1, SLC9A1, SLK, SRC, TEK, THBS1, THY1,
TLN1, TSC1, VCL, VEGFA

Gene list: regulation of focal adhesion assembly
Any process that modulates the frequency, rate or extent of focal adhesion formation, the establishment and maturation of focal adhesions. (Gene Ontology, GO_0051893)
Link: http://amigo.geneontology.org/amigo/term/GO:0051893
